GO term: negative regulation of apoptotic DNA fragmentation
Species: Gallus gallus
Database: Gene Ontology annotations
Description: Any process that stops, prevents or reduces the frequency, rate or extent of apoptotic DNA fragmentation.
Identifier: GO:1902511
Synonyms: down regulation of apoptotic DNA fragmentation; down regulation of DNA catabolic process during apoptosis; down regulation of DNA catabolism during apoptosis; down regulation of DNA fragmentation involved in apoptotic nuclear change; down regulation of endonucleolytic DNA catabolic process involved in apoptosis; down-regulation of apoptotic DNA fragmentation
Parent terms: is a regulation of apoptotic DNA fragmentation; is a negative regulation of DNA catabolic process
Regulates: negatively regulates apoptotic DNA fragmentation
Aspect: biological process
Evidence codes: IBA biological aspect of ancestor; IEA electronic annotation

Genes annotated directly (2):
- DFFA (DNA fragmentation factor subunit alpha): involved in, IBA
- DFFB (DNA fragmentation factor subunit beta): involved in, IEA
